Glycerol Metabolism V (Glycerophosphoserine)
Homo sapiens, PathWhiz, Enrichment Map gene sets

Identifier: PW000918

Genes (30):
- crr
- eno
- fbaA
- fbaB
- FBP1 (fructose-bisphosphatase 1)
- gapA
- GDPD4 (glycerophosphodiester phosphodiesterase domain containing 4)
- glpA
- glpB
- glpC
- glpF
- glpK
- glpQ
- glpT
- glpX
- GNAS (GNAS complex locus)
- gpmA
- gpmI
- pfkB
- PFKM (phosphofructokinase, muscle)
- pgi
- ppsA
- PRKG1 (protein kinase cGMP-dependent 1)
- ptsG
- ptsH
- pykA
- pykF
- tpiA
- ybhA
- yggF
